Organism: Caenorhabditis elegans
Source: WormBase phenotype annotations

Genes whose perturbation gives this phenotype (12):
- cwn-2 (Protein Wnt-2): (allele) WBPaper00035405
- mec-3 (Mechanosensory protein 3): (allele) WBPaper00000502; (allele) WBPaper00001052
- let-502 (Rho-associated protein kinase let-502): (RNAi) WBPaper00004959
- Y52B11A.11 (DE-cadherin-like Ig-like domain-containing protein): (RNAi) WBPaper00049309
- ect-2 (Protein ECT2): (allele) WBPaper00049309
- ten-1 (EGF-like domain-containing protein;Teneurin-1;Tox-GHH domain-containing protein): (allele) WBPaper00031671
- pha-2 (Homeobox protein HEX homolog pha-2): (allele) WBPaper00031671
- sax-3 (Protein sax-3): (allele) WBPaper00031671
- ani-1 (Anillin-like protein 1): (RNAi) WBPaper00049309
- nmy-2 (Myosin-11): (allele) WBPaper00049309; (RNAi) WBPaper00049309
- mec-1 (BPTI/Kunitz inhibitor domain-containing protein;CRE-MEC-1 protein;Papilin): (allele) WBPaper00000502
- hmr-1 (Cadherin-related hmr-1): (RNAi) WBPaper00049309

Further genes annotated to more specific terms (4):
gld-1, lin-22, rax-2, egl-5

Phenotype: neuron positioning variant
The placement of neuronal cells, as a whole or of a specific class of neuron in the animal, deviates from that observed in control animals.
Identifier: WBPhenotype:0001310
Parent terms: is a nervous system morphology variant; is a cell phenotype
Child terms with annotated genes: ectopic neuron (4)
